Organism: Danio rerio
Source: Gene Ontology annotations
Aspect: biological process
Evidence codes: IBA biological aspect of ancestor; IEA electronic annotation

Genes annotated directly (4):
- dysf (dysferlin, limb girdle muscular dystrophy 2B (autosomal recessive)): involved in, IBA
- syt7a (synaptotagmin VIIa): involved in, IEA
- syt7b (synaptotagmin VIIb): involved in, IEA
- myofl (myoferlin like): involved in, IBA

GO term: plasma membrane repair
The resealing of a cell plasma membrane after cellular wounding due to, for instance, mechanical stress.
Identifier: GO:0001778
Parent terms: is a plasma membrane organization; part of wound healing
